pyrroloquinoline-quinone synthase activity
Pseudomonas aeruginosa PAO1, Gene Ontology annotations

Catalysis of the reaction: 6-(2-amino-2-carboxyethyl)-7,8-dioxo-1,2,3,4,7,8-hexahydroquinoline-2,4-dicarboxylate + 3 O2 = 2 H2O + 2 H2O2 + H+ + pyrroloquinoline quinone.

Identifier: GO:0033732
Parent terms: is a oxidoreductase activity, acting on the CH-CH group of donors, oxygen as acceptor
Aspect: molecular function
Evidence codes: IEA electronic annotation

Genes annotated directly (1):
- pqqC (pyrroloquinoline-quinone synthase): enables, IEA
